Organism: Homo sapiens
Source: miEAA, NPInter mature

microRNAs (55):
- hsa-miR-105-3p
- hsa-miR-1229-3p
- hsa-miR-125b-5p
- hsa-miR-1287-5p
- hsa-miR-1302
- hsa-miR-130b-3p
- hsa-miR-132-3p
- hsa-miR-181b-5p
- hsa-miR-181d-5p
- hsa-miR-196b-3p
- hsa-miR-19a-3p
- hsa-miR-19b-1-5p
- hsa-miR-2115-3p
- hsa-miR-216a-3p
- hsa-miR-302f
- hsa-miR-30a-3p
- hsa-miR-30b-3p
- hsa-miR-30d-3p
- hsa-miR-30e-3p
- hsa-miR-3133
- hsa-miR-3143
- hsa-miR-3163
- hsa-miR-323a-3p
- hsa-miR-335-3p
- hsa-miR-340-3p
- hsa-miR-362-3p
- hsa-miR-369-3p
- hsa-miR-376a-3p
- hsa-miR-376b-3p
- hsa-miR-4299
- hsa-miR-433-3p
- hsa-miR-448
- hsa-miR-452-3p
- hsa-miR-485-3p
- hsa-miR-493-3p
- hsa-miR-498-5p
- hsa-miR-499a-3p
- hsa-miR-513a-3p
- hsa-miR-520g-3p
- hsa-miR-520h
- hsa-miR-548c-3p
- hsa-miR-548d-3p
- hsa-miR-548q
- hsa-miR-548t-5p
- hsa-miR-548x-3p
- hsa-miR-550a-3p
- hsa-miR-551b-3p
- hsa-miR-590-3p
- hsa-miR-615-3p
- hsa-miR-628-3p
- hsa-miR-660-5p
- hsa-miR-668-3p
- hsa-miR-7-1-3p
- hsa-miR-7-2-3p
- hsa-miR-93-3p

microRNA set: PDS5A
